Organism: Mus musculus
Source: miEAA, GO Annotations indirect mature

microRNAs (2):
- mmu-miR-30e-5p
- mmu-miR-340-5p

microRNA set: spindle localization (GO:0051653)
